Organism: Drosophila melanogaster
Source: FlyBase phenotype annotations (phenotypic class, or the anatomical structure affected)

Genes whose perturbation gives this phenotype (4):
- Poxn (Pox neuro): Poxn<hs.sev> (ectopic) PMID:11934863; Poxn<hs.sev> (ectopic, larval stage) PMID:9210583; Poxn<hs.sev> (adult stage, ectopic) PMID:9210583
- deg (degarni): deg<L12> PMID:1627479
- numb (numb): numb<hs.PU> (supernumerary) PMID:11262238
- N (Notch): N<l1N-ts1> (supernumerary) PMID:11262238

Further genes annotated to more specific terms (71):
Ir51b Gr9a gustB dally Gr8a dco Ir7a ham neur Obp49a Kap3 GustR Osi11 amos acj6 trpl Osi23 Klp64D Ir7g l(2)gl Ir94f TrpA1 Gr64a Gr32a Dll
Amt ct Ir25a Gr98a Klp68D l(2)gd1 peg Sulf1 Ir56b Ir8a Gr22f hry Or35a pdm3 vvl gustF Orco Ir7c lush Or67d Galphao Gr39b Gr33a Notum br
ato mir-279 Delta shi Gr5a gustE Gr59c gustA sbb Or83c ppk28 OtopLa rn Ir67a Ir76b Gr22e lz GustS Snmp1 wg alka

Phenotype: chemosensory sensory organ
Any sense organ that is capable of some detection of chemical stimulus that is part of sensory perception.
Identifier: FBbt:00005157
Parent terms: is a sense organ; part of chemosensory system
Child terms with annotated genes: olfactory sensory organ (27); gustatory sensory organ (50); coeloconic sensillum (1)
